CellMarker 2024
Organism: Mus musculus
Source: Enrichr
Each entry lists marker genes of a cell type.

Activated Neural Stem Cell Brain Mouse: Fxyd1, Id3, Fbxo2, Gfap, Thbs4
Adipocyte Bone Marrow Mouse: Cebpa, Cebpb, Lcp1, Plin1, Pparg, Apoe
Adipogenic Cell Adipose Tissue Mouse: Fabp4, Aoc3, Cidec, Pparg, Cd36
Aerocyte Lung Mouse: Tbx2, Rgs6, Ednrb, Chst1, Emp2, Ackr2, Igfbp7, Fibin
Alpha Cell Pancreas Mouse: Irx2, Sst, Hhex, Pdx1, Uba2, Pax6, Nkx6-1
Alveolar Pneumocyte Type II Lung Mouse: Sftpb, Sftpc, Sftpd, Etv5, Scarb1
Amacrine Cell Retina Mouse: Tfap2b, Slc6a9, Prox1, Pax6, Tfap2a
Astrocyte Dermis Mouse: Unc13c, Frzb, Slc1a3, Fam107a, Ogt, Gfap, Ascl1
Astrocyte Intestine Mouse: Slc1a2, Slc1a3, Aldoc, S100b, Gfap, Aqp4, Mfge8
Astrocyte Spinal Cord Mouse: Cst3, Trpm3, Atp1a2, Gpc5, Atp1b2, Gfap
Astrocyte Striatum Mouse: Slc1a2, Slc1a3, Glul, Gfap, Aqp4
Attachment Cell Tendon Mouse: Col1a2, Col1a1, Col5a1, Cdh11, Scx, Eln, Tcf4, Fbn1
B Cell Heart Muscle Mouse: Cd79b, Cd79a, Cr2, Fcer1g, Ms4a1
B Cell Liver Mouse: Cd79b, Fcmr, Cd79a, Ebf1, Ly6d, Ms4a1
B Cell Lung Mouse: Cd79b, Cd79a, Ptprc, Pax5, Cd22
B Cell Lymphoid Tissue Mouse: Cd79b, Cd79a, Ptprc, Cd72, Cd19, Cd24a, Ms4a1, Cd22
B Cell Meninge Mouse: Cd79b, Cd79a, Vpreb3, Ly6d, Ms4a1, Mzb1
Basal Cell Mammary Gland Mouse: Krt5, Pdpn, Krt4, Krt14, Etv5
Basal Outer Layer Cell Skin Mouse: Porcn, Tagln, Scrg1, Gnmt, Sfrp1, Lgr5, Fgf5
Basophil Undefined Mouse: Kit, Il2ra, Il3ra, Itga2b, Il5ra
Beta Cell Pancreas Mouse: Ucn3, Pdx1, Pax6, Nkx6-1, Klrg1
Bipotential Generated pre-granulosa(BPG) Cell Fetal Ovary Mouse: Col18a1, Hmgcs2, Mgp, Cfh, Foxl2
Border-associated Macrophage Meninge Mouse: Ms4a4a, F13a1, Mrc1, Stab1, Lyve1, Pf4
Brush Cell (Tuft Cell) Intestine Mouse: Mydgf, Gfi1b, Irag2, Dclk1, Trpm5
CD4 T Follicular Helper Cell Bone Marrow Mouse: Il4, Il21, Tox2, Bcl6, Sh2d1a, Cxcr5, Pdcd1, Icos
CD4+ T Cell Nerve Mouse: Il2ra, Il2rb, Ifng, Tbx21, Tnf, Cd69
CD8+ T Cell Thymus Mouse: Itgae, Cxcr6, Nkg7, Prf1, Eng, Runx3
Cancer Cell Skin Mouse: Lef1, Mc1r, Gpr143, Mlana, Tyrp1, Pmel, S100a1, Hoxb7
Cardiac-muscle-cell Lineage Embryo Mouse: Ryr2, Hcn4, Myl2, Myocd, Tbx20
Central Nervous System-Associated Macrophage Brain Mouse: Ms4a4a, Siglec1, Mrc1, Stab1, Lyve1, Pf4
Cholangiocyte Liver Mouse: Muc1, Pkhd1, St14, Krt7, Sox9, Spp1
Cholinergic Interneuron Brain Mouse: Ecel1, Ntrk1, Crabp2, Chat, Slc17a8, Ufsp1, Slc18a3
Chondrocyte Bone Marrow Mouse: Col2a1, Col10a1, Ihh, Pth1r, Sox9
Chondrocyte Bone Mouse: Col2a1, Scrg1, Sox9, Sox5, Sox6
Chondrocyte Tendon Mouse: Col2a1, Foxc1, Sox9, Col9a3, Runx3
Chondrogenic Cell Adipose Tissue Mouse: Comp, Col10a1, Col11a1, Sox5, Sox6
Colonic Sensory Neuron Dorsal Root Ganglia Mouse: Mrgprd, Tafa1, Ntm, Trpa1, Hpse
Colonocyte Colon Mouse: Slc26a3, Slc6a19, Ca4, Saa1, Slc12a8, Cbr4, Slc9a2
Columnar Cell Esophagus Mouse: Krt18, Krt8, Muc5ac, Krt7, Tff1
Connecting Tubular Cell Kidney Mouse: Uxt, Klk1, Ccl20, Fam89a, Trpv5
